Set: Chronic gastritis
Species: Homo sapiens
Database: Enrichr library DisGeNET
Set type: genes associated with a disease
Resource: https://www.disgenet.org

Genes (85):
- ABCB1 (ATP binding cassette subfamily B member 1)
- ABCB6 (ATP binding cassette subfamily B member 6 (LAN blood group))
- AKT1 (AKT serine/threonine kinase 1)
- BCL2 (BCL2 apoptosis regulator)
- C1QBP (complement C1q binding protein)
- CAV1 (caveolin 1)
- CCL5 (C-C motif chemokine ligand 5)
- CD8A (CD8 subunit alpha)
- CDKN2A (cyclin dependent kinase inhibitor 2A)
- CHST2 (carbohydrate sulfotransferase 2)
- CTNNBL1 (catenin beta like 1)
- CXCL8 (C-X-C motif chemokine ligand 8)
- CYP2E1 (cytochrome P450 family 2 subfamily E member 1)
- DCC (DCC netrin 1 receptor)
- DCTN6 (dynactin subunit 6)
- ELP1 (elongator acetyltransferase complex subunit 1)
- ERBB2 (erb-b2 receptor tyrosine kinase 2)
- FAS (Fas cell surface death receptor)
- FASLG (Fas ligand)
- G0S2 (G0/G1 switch 2)
- GATA4 (GATA binding protein 4)
- GKN1 (gastrokine 1)
- GSTM1 (glutathione S-transferase mu 1)
- GSTP1 (glutathione S-transferase pi 1)
- GSTT1 (glutathione S-transferase theta 1)
- HLA-DQB1 (major histocompatibility complex, class II, DQ beta 1)
- IFI27 (interferon alpha inducible protein 27)
- IFNGR1 (interferon gamma receptor 1)
- IGH (immunoglobulin heavy locus)
- IL10 (interleukin 10)
- IL18 (interleukin 18)
- IL1A (interleukin 1 alpha)
- IL1B (interleukin 1 beta)
- IL1RN (interleukin 1 receptor antagonist)
- IL6 (interleukin 6)
- ING2 (inhibitor of growth family member 2)
- IRX1 (iroquois homeobox 1)
- MADCAM1 (mucosal vascular addressin cell adhesion molecule 1)
- MALT1 (MALT1 paracaspase)
- MAP2K1 (mitogen-activated protein kinase kinase 1)
- MAPK3 (mitogen-activated protein kinase 3)
- MIR135B (microRNA 135b)
- MIR142 (microRNA 142)
- MIR155 (microRNA 155)
- MIR203A (microRNA 203a)
- MIR27A (microRNA 27a)
- MIR29C (microRNA 29c)
- MLH1 (mutL homolog 1)
- MSX2 (msh homeobox 2)
- MUC1 (mucin 1, cell surface associated)
- NOD1 (nucleotide binding oligomerization domain containing 1)
- NOD2 (nucleotide binding oligomerization domain containing 2)
- NOTCH1 (notch receptor 1)
- PCDH10 (protocadherin 10)
- PDX1 (pancreatic and duodenal homeobox 1)
- POMC (proopiomelanocortin)
- POU2F1 (POU class 2 homeobox 1)
- PSMD9 (proteasome 26S subunit, non-ATPase 9)
- REM1 (RRAD and GEM like GTPase 1)
- RUNX3 (RUNX family transcription factor 3)
- S100A8 (S100 calcium binding protein A8)
- SELL (selectin L)
- SKP2 (S-phase kinase associated protein 2)
- SLC22A1 (solute carrier family 22 member 1)
- TBC1D9 (TBC1 domain family member 9)
- TERT (telomerase reverse transcriptase)
- TFF1 (trefoil factor 1)
- TFF2 (trefoil factor 2)
- THBS1 (thrombospondin 1)
- TICAM2 (TIR domain containing adaptor molecule 2)
- TIMP3 (TIMP metallopeptidase inhibitor 3)
- TLR2 (toll like receptor 2)
- TLR4 (toll like receptor 4)
- TMED7 (transmembrane p24 trafficking protein 7)
- TMED7-TICAM2 (TMED7-TICAM2 readthrough)
- TNF (tumor necrosis factor)
- TP53 (tumor protein p53)
- TP53AIP1 (tumor protein p53 regulated apoptosis inducing protein 1)
- TRIM31 (tripartite motif containing 31)
- TSC1 (TSC complex subunit 1)
- WDHD1 (WD repeat and HMG-box DNA binding protein 1)
- WNT2 (Wnt family member 2)
- XRCC1 (X-ray repair cross complementing 1)
- XRCC3 (X-ray repair cross complementing 3)
- ZNRD2 (zinc ribbon domain containing 2)
